PMC8519939-41525 2021 248 MOESM3 ESM.xlsx-Down Cluster 1 Vs 4-Ensembl Gene ID
Homo sapiens, Enrichr library Rummagene signatures

Study: PMC8519939
Set type: gene sets mined from supplementary tables of open-access papers
Resource: https://rummagene.com/

Labelled down (141):
- ABCC1 (ATP binding cassette subfamily C member 1 (ABCC1 blood group))
- ABCC2 (ATP binding cassette subfamily C member 2)
- ABCC3 (ATP binding cassette subfamily C member 3)
- ABCG2 (ATP binding cassette subfamily G member 2 (JR blood group))
- ACLY (ATP citrate lyase)
- AGR2 (anterior gradient 2, protein disulphide isomerase family member)
- AKR1B1 (aldo-keto reductase family 1 member B)
- AKR1B10 (aldo-keto reductase family 1 member B10)
- AKR1B15 (aldo-keto reductase family 1 member B15)
- AKR1C1 (aldo-keto reductase family 1 member C1)
- AKR1C2 (aldo-keto reductase family 1 member C2)
- AKR1C3 (aldo-keto reductase family 1 member C3)
- AKR1C4 (aldo-keto reductase family 1 member C4)
- ALCAM (activated leukocyte cell adhesion molecule)
- ALDH1A1 (aldehyde dehydrogenase 1 family member A1)
- ALDH3A1 (aldehyde dehydrogenase 3 family member A1)
- ALDH3B1 (aldehyde dehydrogenase 3 family member B1)
- ANXA1 (annexin A1)
- ANXA2 (annexin A2)
- ANXA2P2 (annexin A2 pseudogene 2)
- ANXA4 (annexin A4)
- ANXA7 (annexin A7)
- AREG (amphiregulin)
- ASPH (aspartate beta-hydroxylase)
- ATP2B1 (ATPase plasma membrane Ca2+ transporting 1)
- BLVRB (biliverdin reductase B)
- CA12 (carbonic anhydrase 12)
- CAPNS1 (calpain small subunit 1)
- CBR1 (carbonyl reductase 1)
- CD109 (CD109 molecule)
- CEMIP2 (cell migration inducing hyaluronidase 2)
- CLU (clusterin)
- CNTN1 (contactin 1)
- CREG1 (cellular repressor of E1A stimulated genes 1)
- CST3 (cystatin C)
- CTSL (cathepsin L)
- CTSV (cathepsin V)
- CXCL5 (C-X-C motif chemokine ligand 5)
- CXCL6 (C-X-C motif chemokine ligand 6)
- CYP1B1 (cytochrome P450 family 1 subfamily B member 1)
- CYP24A1 (cytochrome P450 family 24 subfamily A member 1)
- CYP2S1 (cytochrome P450 family 2 subfamily S member 1)
- DHRS3 (dehydrogenase/reductase 3)
- DKK1 (dickkopf Wnt signaling pathway inhibitor 1)
- DOCK10 (dedicator of cytokinesis 10)
- DOCK5 (dedicator of cytokinesis 5)
- DSG2 (desmoglein 2)
- DSP (desmoplakin)
- EDN1 (endothelin 1)
- ELF3 (E74 like ETS transcription factor 3)
- EREG (epiregulin)
- ETFB (electron transfer flavoprotein subunit beta)
- FAM107B (family with sequence similarity 107 member B)
- FTL (ferritin light chain)
- G6PD (glucose-6-phosphate dehydrogenase)
- GABRB3 (gamma-aminobutyric acid type A receptor subunit beta3)
- GCLC (glutamate-cysteine ligase catalytic subunit)
- GDF15 (growth differentiation factor 15)
- GLA (galactosidase alpha)
- GPI (glucose-6-phosphate isomerase)
- GPX1 (glutathione peroxidase 1)
- GPX2 (glutathione peroxidase 2)
- HPGD (15-hydroxyprostaglandin dehydrogenase)
- HTATIP2 (HIV-1 Tat interactive protein 2)
- IDH1 (isocitrate dehydrogenase (NADP(+)) 1)
- IGFBP4 (insulin like growth factor binding protein 4)
- ITGB5 (integrin subunit beta 5)
- JAK1 (Janus kinase 1)
- JUP (junction plakoglobin)
- KRT10 (keratin 10)
- KRT7 (keratin 7)
- KRT81 (keratin 81)
- KYNU (kynureninase)
- LDOC1 (LDOC1 regulator of NFKB signaling)
- LGR4 (leucine rich repeat containing G protein-coupled receptor 4)
- LITAF (lipopolysaccharide induced TNF factor)
- LTA4H (leukotriene A4 hydrolase)
- LTBR (lymphotoxin beta receptor)
- ME1 (malic enzyme 1)
- MGST1 (microsomal glutathione S-transferase 1)
- MID1 (midline 1)
- MORC4 (MORC family CW-type zinc finger 4)
- MYO1B (myosin IB)
- MYO1E (myosin IE)
- MYOF (myoferlin)
- NCOA3 (nuclear receptor coactivator 3)
- NDUFA1 (NADH:ubiquinone oxidoreductase subunit A1)
- NEDD9 (neural precursor cell expressed, developmentally down-regulated 9)
- NQO1 (NAD(P)H quinone dehydrogenase 1)
- NR0B1 (nuclear receptor subfamily 0 group B member 1)
- NRCAM (neuronal cell adhesion molecule)
- NRG1 (neuregulin 1)
- NRIP1 (nuclear receptor interacting protein 1)
- NRP1 (neuropilin 1)
- PARD3 (par-3 family cell polarity regulator)
- PBX1 (PBX homeobox 1)
- PDE4D (phosphodiesterase 4D)
- PDLIM5 (PDZ and LIM domain 5)
- PFKFB3 (6-phosphofructo-2-kinase/fructose-2,6-biphosphatase 3)
- PGD (phosphogluconate dehydrogenase)
- PGRMC1 (progesterone receptor membrane component 1)
- PLK2 (polo like kinase 2)
- PLS3 (plastin 3)
- PON2 (paraoxonase 2)
- PON3 (paraoxonase 3)
- PRKCA (protein kinase C alpha)
- PRXL2A (peroxiredoxin like 2A)
- PSMC4 (proteasome 26S subunit, ATPase 4)
- PTGR1 (prostaglandin reductase 1)
- PTRHD1 (peptidyl-tRNA hydrolase domain containing 1)
- RAB34 (RAB34, member RAS oncogene family)
- RABAC1 (Rab acceptor 1)
- RNF213 (ring finger protein 213)
- S100A4 (S100 calcium binding protein A4)
- S100A6 (S100 calcium binding protein A6)
- SAT1 (spermidine/spermine N1-acetyltransferase 1)
- SDC1 (syndecan 1)
- SEMA3C (semaphorin 3C)
- SHTN1 (shootin 1)
- SLC12A2 (solute carrier family 12 member 2)
- SLC25A5 (solute carrier family 25 member 5)
- SLC7A11 (solute carrier family 7 member 11)
- SOX4 (SRY-box transcription factor 4)
- SPINT2 (serine peptidase inhibitor, Kunitz type 2)
- SPP1 (secreted phosphoprotein 1)
- SQSTM1 (sequestosome 1)
- TFPI (tissue factor pathway inhibitor)
- TGFBR2 (transforming growth factor beta receptor 2)
- TJP1 (tight junction protein 1)
- TKT (transketolase)
- TMEM147 (transmembrane protein 147)
- TMOD3 (tropomodulin 3)
- TMSB4X (thymosin beta 4 X-linked)
- TNFAIP2 (TNF alpha induced protein 2)
- TNS3 (tensin 3)
- TRIM16 (tripartite motif containing 16)
- TRIM16L (tripartite motif containing 16 like (pseudogene))
- TRIML2 (tripartite motif family like 2)
- TSPAN14 (tetraspanin 14)
- URI1 (URI1 prefoldin like chaperone)
- ZFAND6 (zinc finger AN1-type containing 6)
